Organism: Homo sapiens
Source: Harmonizome dataset COMPARTMENTS Text-mining Protein Localization Evidence Scores
Set type: cellular component
Association: protein-cellular component associations from automated text-mining of biomedical literature
Measurement: association by text-mining

Genes (101):
PLOD1 ARPP21 DHRSX NME1-NME2 CYP26A1 SPX RASEF SPR NME2 FOXD3 BFSP2 MC5R CLEC3A SLC2A11 CLEC2B CLEC10A UQCRFS1 XDH AIP GCH1 FBXW4 MC1R BNC2 TYR PAICS
POMC MCHR2 LHPP MC2R PPA1 PAX3 MGAM ASIP NPDC1 PGAP3 CPA2 ALLC ECE2 MITF TP63 CSF1R SLC24A5 MTRR CSF1 TRIM10 CPA1 NR3C2 TRIM26 RBBP9 TRIM15
HACD3 PAX7 NNT DNPH1 SHD SOX5 GART LEO1 CLMP DCD PROK2 TXN RPL3 CLPS EFS LDHAL6A ATP12A ATP4A CDSN RNH1 SOCS2 FGFR4 DNAH8 SOX10 GZMM
FES TFAP2A GYPA RAF1 AOX1 MPV17 DECR1 CARS1 FN1 FBXO17 MC4R PTGIR FGFR3 PRLR PTS EDNRB DCT FOXP2 ACTB CDH2 ACTG1 FGF7 ADCYAP1 GHR KITLG
FGFR2

Set: plasma membrane-derived chromatophore
A pigment-bearing structure that is derived from the cytoplasmic membrane, sometimes consisting of simple invaginations and sometimes a complete vesicle. This component is found in certain photosynthetic bacteria and cyanobacteria. (Gene Ontology, GO_0042716)
